Organism: Sus scrofa
Source: Gene Ontology annotations
Aspect: cellular component
Evidence codes: IBA biological aspect of ancestor; IDA direct assay; IEA electronic annotation; ISS sequence or structural similarity

Genes annotated directly (16):
- DDX3X (DEAD-box helicase 3 X-linked): colocalizes with, IEA
- RPS15 (ribosomal protein S15): part of, IDA PMID:24930395; ISS
- RPS16 (ribosomal protein S16): part of, IDA PMID:24930395; IBA
- RPS17 (ribosomal protein S17): part of, IDA PMID:24930395; IBA; IEA
- RPS18 (ribosomal protein S18): part of, IDA PMID:24930395; ISS; IEA
- RPS2 (ribosomal protein S2): part of, IEA
- RPS20 (ribosomal protein S20): part of, IDA PMID:24930395; IBA; IEA
- RPS21 (ribosomal protein S21): part of, IDA PMID:24930395; IBA; IEA
- RPS23 (ribosomal protein S23): part of, IDA PMID:24930395; IBA
- RPS26 (ribosomal protein S26): part of, IDA PMID:24930395; IBA; IEA
- RPS28 (ribosomal protein S28): part of, IDA PMID:24930395; IBA; IEA
- RPS29 (ribosomal protein S29): part of, IDA PMID:24930395; IBA
- RPS3 (ribosomal protein S3): part of, IDA PMID:24930395; IBA
- RPS3A (ribosomal protein S3A): part of, IEA
- RPS6 (ribosomal protein S6): part of, IEA
- RPSA (ribosomal protein SA): part of, IDA PMID:24930395; IBA; IEA

Genes annotated directly: part of, IBA (49):
- A0A286ZI20
- A0A286ZLG7
- A0A286ZLV4
- A0A286ZWW9
- A0A287A0Y8
- A0A287AQP3
- A0A287ARH8
- A0A287AWW2
- A0A287BAK0
- A0A287BKV8
- A0A4X1TC40
- A0A4X1TRA8
- A0A5G2QAN6
- A0A8D0MS13
- A0A8D0VK21
- A0A8D1HCE4
- A0A8W4F774
- A0A8W4F7D1
- A0A8W4F7J1
- A0A8W4F8C7
- A0A8W4F8G1
- A0A8W4F8S1
- A0A8W4F9X9
- A0A8W4FEC2
- A0A8W4FF74
- A0A8W4FIH6
- A0A8W4FJH4
- A0A8W4FJS7
- A0A8W4FJT2
- A0A8W4FL31
- A0A8W4FLW0
- A0A8W4FLX1
- A0A8W4FRB4
- F1S2I6
- F1SB47
- F1SMQ1
- FAU (FAU ubiquitin like and ribosomal protein S30 fusion)
- I3LMI4
- LOC100514137
- LOC100525613
- LOC110261249 (ubiquitin-like FUBI-ribosomal protein eS30 fusion protein)
- LOC110262272
- RPS12 (ribosomal protein S12)
- RPS19 (ribosomal protein S19)
- RPS25 (ribosomal protein S25)
- RPS27 (ribosomal protein S27)
- RPS27L (ribosomal protein S27 like)
- RPS5 (ribosomal protein S5)
- RPS7 (ribosomal protein S7)

Genes annotated directly: part of, IBA; IEA (14):
A0A286ZZT1, A0A8W4FF16, A0A8W4FP36, A0A8W4FR24, F1SNB6, RPS10, RPS11, RPS13, RPS14, RPS15A, RPS24, RPS4X, RPS8, RPS9

GO term: cytosolic small ribosomal subunit
The small subunit of a ribosome located in the cytosol.
Identifier: GO:0022627
Parent terms: is a small ribosomal subunit; part of cytosolic ribosome
